Set: GDNF
Species: Homo sapiens
Database: Harmonizome dataset Pathway Commons Protein-Protein Interactions
Description: glial cell derived neurotrophic factor. This gene encodes a highly conserved neurotrophic factor. The recombinant form of this protein was shown to promote the survival and differentiation of dopaminergic neurons in culture, and was able to prevent apoptosis of motor neurons induced by axotomy. The encoded protein is processed to a mature secreted form that exists as a homodimer. The mature form of the protein is a ligand for the product of the RET (rearranged during transfection) protooncogene. Multiple transcript variants encoding different isoforms have been found for this gene. Mutations in this gene may be associated with Hirschsprung disease. [provided by RefSeq, Jun 2010] (NCBI Entrez Gene Database, 2668)
Link: http://www.ncbi.nlm.nih.gov/gene/2668
Set type: interacting protein
Association: protein-protein associations from low-throughput or high-throughput protein-protein interaction data
Measurement: association by data aggregation

Genes (32):
BAMBI BCAR1 CDH1 COPS5 CREB1 CRK CTNNA1 CTNNB1 CTNND1 FKBP1A GFRA1 GFRA2 HRAS MAP3K7 MAP3K7CL MAPK8 NCAM1 NRAS PIK3CA PIK3R1 PRKACA PTK2 PXN RAP1A RAP1B
RET RRAS SMAD1 SMAD2 SMAD3 SMAD9 SRC
